PRMT3 (protein arginine methyltransferase 3)
Homo sapiens, ChEA3 tissue library, osteoblast

Content: genes co-expressed with the factor in samples of this tissue

Co-expressed genes (300):
NANP, ASNSD1, ZNF35, BTF3L4, ZNF614, KYAT3, AASDHPPT, SRFBP1, ATE1, CHUK, FAM135A, SHLD2, GLMN, RBMXL1, TADA1, ANXA7, CPSF2, NIPSNAP2, MYNN, WRN, HSF2, RFK, SPRTN, GCFC2, DHX36,
ATP6V0A2, DIMT1, MED21, USP16, PMS1, IDE, PANK3, PPP4R2, VAPA, SNX4, MATCAP2, OXNAD1, ZNF649, PDIK1L, SETMAR, ALKBH3, COMMD2, ZNF254, CSPP1, ARL14EP, TTC33, ACSL3, ZNF551, ZIK1, TTC19,
AZIN1, ING3, PPP4R1, TASP1, AAGAB, ARL13B, TSEN15, TRMT11, AGTPBP1, DDX52, THAP9, MTMR6, LARS1, JOSD1, ERCC8, UTP15, DCUN1D1, RNF138, MTIF2, TXNDC16, ZNF639, ARL5A, EPM2A, ACER3, PUS7,
SPAST, ZNF480, ZNF184, MIER3, PRKD3, CFAP97, PPP6C, OTULIN, ZNF624, REPS1, CDC37L1, MAK16, NFATC3, VRK2, KIAA1586, ZNF586, NAA50, RPRD1A, UFSP2, CCDC117, QRSL1, ARMC1, CLASP2, PLAA, PRPF18,
UBLCP1, RFXAP, ANKRD13C, ARPP19, ETNK1, ABCE1, MRPL19, LRRC58, ZFAND4, POLR1F, SNRNP48, ZBTB35, PCGF6, GFM1, ARL5B, ADSS2, NUP133, SLC71A1, ZBTB10, G3BP1, HMGN4, RABEP1, HYCC1, EYA4, SCML1,
DPH6, NAE1, TOPORS, FYTTD1, SLC25A12, FASTKD2, ABCD3, PLRG1, ZFYVE16, DLG2, CEP83, BNIP2, TBCE, PGBD1, ZBTB6, C3orf38, WDR89, NBN, ZNF487, PPP1R2, IFT52, PTBP3, ZNF564, RWDD4, FBXO4,
RFX3, BMPR1B, CTDSPL2, CDC42, EPC2, GTF3C4, ZNF670, SMARCE1, SYNJ2, ARHGAP28, RNF180, MTFR1, ZBTB33, SLC35G1, SHLD3, ZNF207, RIF1, RPAP3, ZNF256, SP4, AHR, COPS2, TGFBR1, NR1D2, UBE2D4,
TNKS2, ZNF776, LARP4, MATR3, NCOA4, MAP2K4, RP11-113D6.10, GNPDA2, ACACA, CMTM6, ZNF684, TRMO, DCLK1, CRY1, ANKRD18EP, CUL5, KATNBL1, NMI, CHKA, TRAPPC8, TRIM37, TMLHE, TMEM65, DPP8, SRBD1,
PALS2, GLUD1, CNOT2, THAP5, TANK, ERAP1, ZNF641, NDUFAF5, MEP1B, PAK1IP1, SCCPDH, MTREX, PTP4A2, USP15, ZNF28, MBNL1, NUDT11, ARMCX5, NSUN4, MFN1, TAF2, RANBP17, PDZD8, LARP1B, IFT88,
OSBPL11, MCPH1, STAG1, CCT6A2P, CTNNAL1, MED13, C21orf91, INTS7, UBE3D, SHQ1, BEND6, FAM76A, PHF20L1, ZNF876P, CCDC126, DDI2, PTPN4, ZNF507, ICE2, FMR1, CRK, VPS54, AFG3L2, ZRANB3, IPO11,
SLK, ARMC8, TRIM33, WAPL, ACAT1, POT1, MEMO1, KIF2A, PPM1B, MAPK8, BCL2, SEH1L, ZNF484, SLC7A11, POLK, ARHGEF12, KRABD5, DENND6A, KLHL15, TYW2, ATAD2B, NFIB, ZIC1, AGL, MARCHF1,
ATF2, DESI2, NPAT, RDX, ABHD13, QTRT2, UBE2D1, RMP64, ZHX1, VPS26A, CAMKMT, DIS3L, LANCL2, IFT74, RNFT1, SNX7, SMARCAD1, UBA3, KRAS, NCKAP1, XPO4, BTBD3, MIS12, PPP2R3C, RAB33B
